Organism: Caenorhabditis elegans
Source: WormEnrichr library Coexpression Predicted GO Biological Process 2018
Set type: genes predicted for the term from their co-expression with genes already linked to it

Genes (199):
aagr-1 aagr-2 aat-4 aat-6 abce-1 abhd-3.1 abhd-3.2 abt-4 AC3.5 acaa-2 acl-7 acly-1 acox-1.4 acox-1.5 acs-1 act-5 adt-2 aman-3 amt-4 apy-1 asg-2 asm-2 asp-1 asp-2 asp-3
asp-4 asp-5 asp-6 atad-3 B0303.11 bas-1 bcat-1 bckd-1B C01B10.3 C14H10.3 C18B2.5 C26B9.5 C31H5.6 C45E5.1 C49C3.9 catp-7 cbl-1 cdr-2 cept-1 cgt-2 cnnm-2 coq-1 coq-8 cpl-1 cpr-4
cpr-5 cpr-6 cpr-9 cpz-2 csq-1 ctsa-1.1 ctsa-1.2 ctsa-2 ctsa-3.1 ctsa-4.1 cyp-33C7 cyp-33C9 cyp-34A8 cyp-35A2 dhcr-24 ech-5 ech-7 eelo-2 elo-1 elo-2 elo-3 elo-5 elo-6 erm-1 etfa-1
F09E5.3 F19C7.2 F32H5.1 F35C8.5 F56F10.1 fars-1 fat-2 fat-4 fat-6 fce-1 fshr-1 fum-1 gas-1 gba-1 gba-4 gcp-2.1 gly-5 got-1.2 got-2.2 gpd-2 gsy-1 gta-1 gtl-1 haao-1 haf-4
haf-9 hpd-1 hphd-1 hrg-7 hxk-2 hyl-2 inx-16 itr-1 K02F3.2 K07E3.4 K08D8.5 K12H4.7 kat-1 kcc-1 klf-1 ldp-1 let-754 lipl-5 lon-1 ltah-1.2 lys-1 lys-2 manf-1 mans-2 mdh-1
men-1 mlc-2 mppa-1 mrp-3 nas-37 nduf-9 nhr-80 nhx-2 nhx-8 nlp-40 nspg-6 nstp-2 nuo-1 nuo-5 oatr-1 osm-11 pah-1 pas-7 pbo-4 pcp-1 pcp-2 pcp-3 pcp-4 pept-1 pgk-1
pgm-1 pgp-11 pgp-3 pmt-1 pmt-2 pph-5 prdh-1 R07E3.1 R09F10.1 R102.4 rack-1 rhr-1 rpl-17 rps-3 rps-4 rpsa-1 sid-2 slc-17.6 slc-36.2 smp-2 spl-1 spp-1 spp-3 spp-5 sptl-1
srdh-1 srp-6 strt-10 T16G12.1 T25B9.9 tdo-2 tmem-135 tnt-2 tpi-1 trak-1 tufm-2 unc-27 vha-16 vha-20 vha-4 vha-6 W03D8.8 Y16B4A.2 Y32F6A.4 Y32F6A.5 Y51A2D.13 Y7A5A.1 zip-3 zipt-2.1

Gene list: proteolysis involved in cellular protein catabolic process (GO:0051603)
